methylcrotonoyl-CoA carboxylase activity
Caenorhabditis elegans, Gene Ontology annotations

Catalysis of the reaction: 3-methylbut-2-enoyl-CoA + ATP + bicarbonate = trans-3-methylglutaconyl-CoA + ADP + 2 H+ + phosphate.

Identifier: GO:0004485
Synonyms: MCCC activity
Parent terms: is a CoA carboxylase activity
Aspect: molecular function
Evidence codes: IBA biological aspect of ancestor; IEA electronic annotation; ISS sequence or structural similarity

Genes annotated directly (2):
- mccc-1 (Methylcrotonoyl-CoA carboxylase subunit alpha, mitochondrial): contributes to, IBA
- mccc-2 (putative methylcrotonoyl-CoA carboxylase beta chain, mitochondrial): contributes to, IBA | enables, IEA; ISS
